Organism: Homo sapiens
Source: Enrichr library DepMap CRISPR GeneDependency CellLines 2023
Set type: genes whose CRISPR knockout reduces the fitness of a cancer cell line
Resource: https://depmap.org/

Genes (571):
VPS37C, LEFTY1, NDUFAF3, TRIM28, SMARCA4, COXFA4, DHODH, ICE2, PLEKHM1, ATP5ME, UXS1, DICER1, EMC6, VPS45, UQCRQ, NCKAP1, COMMD8, CNOT9, TSLIG2, FBXO33, PRPF39, TADA2A, ZDHHC18, ARPC5, ZMYM3,
GOT2, TADA3, SLC25A38, LCMT1, GOLGA6B, TIPRL, FBLIM1, TOX4, PRDM10, C1orf105, NDUFB6, TSC2, PYM1, PRRC2A, PRODH, STRIP1, SPRING1, PFDN4, ATP5MC1, ANKRD65, BCAP31, SEPHS2, HIKESHI, BORCS5, KIF18B,
TMEM80, GNAQ, FAM50A, UBIAD1, HLA-C, SLC7A5, MRPL12, TRMT10C, PDCD5, DNM3, PDCL3, REC8, RELA, MRPL9, ZNF579, SDF2L1, C1QBP, TUBD1, SNX1, KLHDC3, SH3BP5L, GCN1, FBXW9, OR8A1, EHMT2,
PDXK, CENPP, MRPS18B, PSMG1, PTDSS1, NF2, EMC4, PCNX3, MRPL24, DROSHA, SCNM1, PTK2, MTFMT, SPATA24, PPP2R5C, GART, PAQR3, H2BC18, SOWAHC, UBAP2L, USP18, TMEM230, FRG2C, UAP1, H2BC3,
JUND, CTAGE9, NDUFAF6, TAF1D, TYRO3, B3GNT4, LENG1, SVBP, ZNF695, FAR2, IRS1, RHBDF1, RAD23B, PEF1, RBM12, MEAF6, GCSH, IDH3A, CCND2, PDS5A, CCNF, EXTL2, FERMT2, GET4, STT3A,
GPR37L1, CACNB3, MDH2, EMC1, DDN, BIRC2, PTRHD1, DMRTB1, EIF2AK4, ZNF622, PEX10, NFYA, BMF, TSFM, MRPL28, MPZL1, ANKRD11, PHGDH, PDPR, POLR1G, IPPK, SLC31A1, ZNF217, C9orf78, USP38,
LIMD2, MDM2, QRICH1, TAF5L, NSMCE2, PDCD2L, HK2, PHF12, CCDC12, EPS8L1, LTAP1, PPM1D, HMGN1, IMPDH2, ZNF593, UBE2J2, FPGS, EIF5AL1, GOLGA8M, BCS1L, AURKAIP1, UCN, SPNS1, NDE1, MICOS13,
KCNJ9, SPATS1, OAS3, JUNB, YPEL3, SMARCD1, SETDB1, XYLT2, CZIB, NUTM2A, PIK3CA, PBX2, INTS13, NDUFA6, EP300, ITM2B, VTI1B, ZFC3H1, RC3H1, LRRC57, ANP32E, BRMS1, CDIN1, CCSAP, TM2D2,
XRCC4, LANCL3, SLC3A2, ZNF417, TBL2, TMEM127, H2BC26, SLC4A7, ANKRD34A, ITPK1, TLCD3B, YJEFN3, COX6C, HAPLN2, SLC25A22, TMEM41B, LMTK1, TAF4, PPP1CC, NOA1, DDA1, LLPH, AHCYL1, C1QTNF4, WDR4,
ARMC6, CDC25B, VPS8, NONO, RRAGA, MARCHF5, ARPP19, GET1, RGP1, CDCA3, TADA2B, NUDT5, KNTC1, PUM3, PHF23, SNX18, GSDMA, ZNF468, BCL9, SMIM7, PAQR6, FOXD3, HIPK1, PPM1G, CAD,
ERCC6L2, PIK3R4, CYB561D1, NDUFB4, RABIF, TM2D3, C3orf38, THOP1, CCDC82, MTHFD1, AQP10, NIPAL2, RNF146, STK3, GJA9, H1-2, VPS54, SIVA1, C16orf95, EIF5B, TGFBRAP1, MCPH1, DYNLT4, SINHCAF, MMP25,
ADAMTSL4, SLC38A2, KIF14, ATAD5, ENO1, BTBD17, ZNF91, NAA30, PRKAR1A, LSM12, OXSM, DNAAF5, UMPS, CCDC9, PIGY, AKR1B15, SLC25A51, SZT2, COA7, PTMS, UBE2A, MT1HL1, APLP1, ITGB1, OST4,
UQCC1, IGF1R, CXXC1, WDR48, PDCL, DPM3, OR6C6, ADSS2, RBSN, LDB1, MARCHF9, NDUFA13, RFC1, CCNG1, TRIM61, ABHD15, MIIP, GJC1, TXNL1, RHOF, AK2, TWNK, UQCR11, TOMM70, SLC25A5,
ATRX, WDR73, CHTOP, H2AC7, KRTAP4-3, KPNA2, BID, TUBE1, BRAP, FRAT2, ARHGEF11, PFAS, METTL17, SLC39A10, TUBB4B, LRRC37A3, TAF6L, P3H1, MEIS2, RNASEH2C, GLI1, MAP3K11, UBR5, NXT1, CPD,
CRAMP1, CHD8, AP3B1, TSEN34, MRPS28, COPS9, ZNF687, GOLGA8R, ARTN, TNNT2, CITED4, FBXO28, PRB2, CDC25A, ATP5MG, LAMTOR4, HUS1, METTL1, CTRB2, BRI3, LEMD3, POM121, OTUB1, KIAA1143, AKIRIN1,
YIPF2, IWS1, YEATS2, ZFR, COX11, COA5, MON2, SLC25A28, LTB4R2, SDHB, DPY30, YPEL1, DVL1, PDCD6IP, RAB5C, CHRNG, POU2F1, SNAP29, FANCF, C17orf58, KAT2A, H4C4, CCP110, MXRA7, MAPRE1,
GLIPR1L1, HECTD1, WRAP73, PTTG1, H3C3, VPS16, NASP, ITGAV, COX5B, MRPL17, ARHGAP11A, SSX5, TM7SF2, UBE2Q1, CACYBP, IGF2BP2, MRPS17, HNRNPR, TSC1, PABIR1, ACSL3, SPEF1, ROPN1, GALNT2, EXOC8,
THUMPD1, WASHC5, COASY, NDUFA2, COX4I1, SPMIP6, HYAL2, BARD1, CLSTN1, SMS, SCG5, C5orf15, SPCS1, ACHE, MRPL58, MRPL47, CTDNEP1, POLG2, PROCA1, ZC3H7A, ZNF236, MT2A, TMEM121B, ZNF638, RPS6KB1,
SUZ12, PARP1, MT1X, PRUNE1, DDX1, H2AC25, DPH6, ZNF521, CUL2, EPC2, KEAP1, RSAD1, LPCAT3, PSMD9, TUFM, VCPIP1, BECN1, RTTN, MRPS35, CNOT2, H3C1, CD2BP2, CENPO, COX10, PKLR,
TAPT1, ZNF587, RTRAF, MANF, PACS1, RAB7A, VOPP1, PYGL, PRKAB2, GABBR2, TSLIG3B, ALG10B, H2AC21, MRPL50, ATP5MC2, TKT, TEDC2, CIP2A, KCTD10, ISYNA1, NUDT17, SIGLEC11, UBE2O, PCM1, NIPBL,
PAGE2, ACD, LIAS, MSL2, SLC1A5, TRAF4, WDR44, CEP152, OR2T2, LYSET, CHD1, HAPSTR1, NOSIP, TOR1AIP2, FKBP1A, ADRM1, PIGH, RNF168, ADAM11, RNF40, ELOF1, SRRM2, NUDT16L1, GLI4, ZC3H4,
PYURF, SDHAF1, WDR76, RBM10, EIF4H, ARMC5, MYBL2, NABP2, CEP85, BTAF1, ELMO2, PCNT, MYSM1, CCDC137, CENPU, NPRL2, ATP1B3, CCDC88B, OR7G3, OR2C3, PIGS, CERS2, PET100, BLTP2, BRCA1,
MGAT2, NFRKB, NDUFS2, ZMYND8, MICOS10, NACA2, MZT2A, VPS29, TXNRD1, DOLK, CNTNAP3, BRCA2, SGCE, CALML6, GPX8, NSMCE1, XRCC1, TCERG1, DAXX, EED, H2AC8

Gene set: TTC-549
